Organism: Homo sapiens
Source: Harmonizome dataset COMPARTMENTS Text-mining Protein Localization Evidence Scores
Set type: cellular component
Association: protein-cellular component associations from automated text-mining of biomedical literature
Measurement: association by text-mining

Genes (8):
RDH5 SUN1 FKBP2 PLK1 PLK2 XPC RAD51 SYP

Gene list: pairing center
A special chromosome region located towards one end of a chromosome that contains dispersed copies of short, repetitive DNA sequences and functions as a cis-acting element essential for presynaptic homologous chromosome pairing and chromosome-nuclear envelope attachment. (Gene Ontology, GO_0036224)
